SVIL (Homo sapiens): relations recorded in curated interaction databases

SVIL interacts with ABRA (BioGRID) [PMID 33961781]; ACTB (IntAct/BioGRID) [PMID 12202484, 26496610, 34079125, 35831314]; ACTN1 (BioGRID) [PMID 12202484]; ACTN4 (BioGRID) [PMID 12202484, 35831314]; ACTR2 (IntAct/BioGRID) [PMID 26496610]; ADD1 (IntAct/BioGRID) [PMID 26496610]; ANLN (IntAct/BioGRID) [PMID 26496610, 31586073]; AR (BioGRID/HPRD) [PMID 11792840]; ASB15 (BioGRID) [PMID 24337577]; ASB16 (BioGRID) [PMID 24337577]; ATRX (BioGRID) [PMID 20309963]; BAP1 (BioGRID) [PMID 35446349]; BCL2L1 (BioGRID) [PMID 27684187]; BICD2 (BioGRID) [PMID 28718761]; BMI1 (IntAct) [PMID 34316702]; BTF3 (BioGRID) [PMID 33644029]; BUB1 (BioGRID) [PMID 20309963]; C2CD4B (BioGRID) [PMID 33961781]; CALD1 (BioGRID) [PMID 35271311]; CALM1 (BioGRID) [PMID 12202484, 35271311]; CALM2 (BioGRID) [PMID 12202484, 35271311]; CALM3 (BioGRID) [PMID 12202484, 35271311]; CAPZA1 (BioGRID) [PMID 33961781]; CAPZA2 (IntAct/BioGRID) [PMID 26186194, 26496610, 28514442, 33961781]; CAPZB (BioGRID) [PMID 33961781, 35271311].
SVIL interacts with CCDC8 (BioGRID) [PMID 24711643]; CCNF (BioGRID) [PMID 36114006]; CD14 (IntAct/BioGRID) [PMID 26496610]; CDH1 (BioGRID) [PMID 25468996]; CDK2 (IntAct/BioGRID) [PMID 26496610]; CENPE (IntAct/BioGRID) [PMID 26496610]; CENPF (BioGRID) [PMID 20309963]; CFAP97 (IntAct/BioGRID) [PMID 26496610]; CFTR (IntAct/BioGRID) [PMID 17110338, 26618866, 29924966, 36012204]; CHEK2 (IntAct/BioGRID) [PMID 34591612]; CHMP4B (BioGRID) [PMID 31586073]; CHMP4C (BioGRID) [PMID 31586073]; CIT (BioGRID) [PMID 31586073]; CLTC (BioGRID) [PMID 12202484]; COA7 (BioGRID) [PMID 22939629]; CTBP1 (IntAct) [PMID 31041561]; CTNNB1 (BioGRID) [PMID 27684187]; CXCL6 (BioGRID) [PMID 33961781]; DAPK1 (IntAct/BioGRID) [PMID 25852190, 32707033]; DBN1 (IntAct/BioGRID) [PMID 26496610]; DCAF7 (BioGRID) [PMID 33961781]; DDX39B (BioGRID) [PMID 27684187]; DISC1 (IntAct/BioGRID) [PMID 29961565]; DNAJC7 (IntAct/BioGRID) [PMID 26496610]; DPM2 (BioGRID) [PMID 33961781].
SVIL interacts with DST (IntAct) [PMID 26496610]; DSTN (BioGRID) [PMID 33961781]; DTX3 (BioGRID) [PMID 33403043]; DYNLT1 (BioGRID) [PMID 16880273]; DYNLT5 (BioGRID) [PMID 33961781]; ECT2 (BioGRID) [PMID 31586073]; ERLEC1 (BioGRID) [PMID 33961781]; ESR1 (BioGRID) [PMID 11792840, 33731348]; EZR (IntAct/BioGRID) [PMID 29568061, 34079125]; FANCD2 (BioGRID) [PMID 31180492]; FBXO45 (BioGRID) [PMID 33961781]; FGD5 (BioGRID) [PMID 33762435]; FLNA (IntAct/BioGRID) [PMID 20309963, 26496610]; FLOT1 (BioGRID) [PMID 12202484]; FLOT2 (BioGRID) [PMID 12202484]; FLT1 (IntAct/BioGRID) [PMID 35384245]; FOS (IntAct/BioGRID) [PMID 35140242]; GABRA1 (BioGRID) [PMID 36030824]; GAGE5 (BioGRID) [PMID 33961781]; GAPDH (IntAct/BioGRID) [PMID 30021884]; GBA1 (BioGRID) [PMID 34644545]; GLDC (BioGRID) [PMID 34244482]; GLIPR2 (BioGRID) [PMID 12202484]; GNAI1 (BioGRID) [PMID 12202484]; GNB1 (BioGRID) [PMID 12202484].
SVIL interacts with GPSM3 (BioGRID) [PMID 12202484]; GRB2 (IntAct) [PMID 12577067]; H1-5 (IntAct/BioGRID) [PMID 30021884]; H2AC21 (IntAct/BioGRID) [PMID 30021884]; H2AC4 (IntAct/BioGRID) [PMID 30021884]; H2AC8 (IntAct/BioGRID) [PMID 30021884]; H2BC21 (IntAct/BioGRID) [PMID 30021884]; H2BC5 (IntAct/BioGRID) [PMID 30021884]; H2BC9 (IntAct/BioGRID) [PMID 30021884]; H3-4 (IntAct/BioGRID) [PMID 30021884]; H4C1 (IntAct/BioGRID) [PMID 30021884]; H4C11 (IntAct/BioGRID) [PMID 30021884]; H4C12 (IntAct/BioGRID) [PMID 30021884]; H4C13 (IntAct/BioGRID) [PMID 30021884]; H4C14 (IntAct/BioGRID) [PMID 30021884]; H4C15 (IntAct/BioGRID) [PMID 30021884]; H4C16 (IntAct/BioGRID) [PMID 30021884]; H4C2 (IntAct/BioGRID) [PMID 30021884]; H4C3 (IntAct/BioGRID) [PMID 30021884]; H4C4 (IntAct/BioGRID) [PMID 30021884]; H4C5 (IntAct/BioGRID) [PMID 30021884]; H4C6 (IntAct/BioGRID) [PMID 30021884]; H4C8 (IntAct/BioGRID) [PMID 30021884]; H4C9 (IntAct/BioGRID) [PMID 30021884]; HASPIN (IntAct/BioGRID) [PMID 32707033].
SVIL interacts with HAX1 (BioGRID) [PMID 20309963]; HDAC6 (BioGRID) [PMID 35676659]; HDAC8 (IntAct/BioGRID) [PMID 23752268]; HDLBP (BioGRID) [PMID 36244648]; HMGN2 (IntAct/BioGRID) [PMID 30021884]; HMMR (BioGRID) [PMID 20309963]; HOOK1 (BioGRID) [PMID 28718761]; HPCAL1 (BioGRID) [PMID 11707406]; HSP90AA1 (BioGRID) [PMID 20309963]; HSP90AB1 (BioGRID) [PMID 35831314]; HSPA5 (BioGRID) [PMID 36042349]; HSPA8 (BioGRID) [PMID 35831314]; IFI16 (BioGRID) [PMID 25693804]; IQGAP1 (IntAct/BioGRID) [PMID 26496610]; ITGB3BP (BioGRID) [PMID 20309963]; JPH3 (BioGRID) [PMID 33961781]; KIF14 (BioGRID) [PMID 20309963, 31586073]; KIF20A (BioGRID) [PMID 31586073]; KIF22 (BioGRID) [PMID 20309963]; KIF23 (BioGRID) [PMID 31586073]; KIFC3 (BioGRID) [PMID 20309963]; KLC3 (IntAct/BioGRID) [PMID 26496610]; KMT2A (BioGRID) [PMID 20309963]; KRT18 (BioGRID) [PMID 20309963]; LATS1 (BioGRID) [PMID 35941108].
SVIL interacts with LIMA1 (IntAct/BioGRID) [PMID 20309963, 26496610]; LLGL2 (IntAct/BioGRID) [PMID 26496610]; LMNA (BioGRID) [PMID 20309963]; LMNB2 (BioGRID) [PMID 20309963]; LUC7L2 (IntAct/BioGRID/HPRD) [PMID 16169070]; LUZP4 (BioGRID) [PMID 25662211]; LYN (BioGRID) [PMID 12202484]; MALL (BioGRID) [PMID 33961781]; MAPRE1 (IntAct/BioGRID) [PMID 26496610]; MIF4GD (BioGRID) [PMID 20309963]; MPHOSPH9 (BioGRID) [PMID 20309963]; MRTFB (BioGRID) [PMID 20309963]; MTMR10 (BioGRID) [PMID 33961781]; MYBPC3 (IntAct) [PMID 21569246]; MYC (BioGRID) [PMID 35013218]; MYCBP2 (BioGRID) [PMID 33961781]; MYH11 (IntAct/BioGRID) [PMID 26496610]; MYH13 (IntAct/BioGRID) [PMID 26496610]; MYH2 (BioGRID) [PMID 12202484]; MYH9 (IntAct/BioGRID) [PMID 26496610]; MYL12A (BioGRID) [PMID 12202484]; MYO18A (IntAct/BioGRID) [PMID 26496610]; MYO19 (IntAct/BioGRID) [PMID 26496610]; MYO1C (IntAct/BioGRID) [PMID 26496610]; MYO1G (BioGRID) [PMID 12202484].
SVIL interacts with MYO5C (IntAct/BioGRID) [PMID 26496610]; NACA (BioGRID) [PMID 30948508]; NDUFV2 (BioGRID) [PMID 22939629]; NEB (IntAct) [PMID 18639526]; NES (IntAct/BioGRID) [PMID 26496610]; NFE2L2 (IntAct) [PMID 34591642]; NIN (IntAct/BioGRID) [PMID 26638075, 28718761]; NINL (IntAct/BioGRID) [PMID 26638075]; NME2 (BioGRID) [PMID 20309963]; NR3C1 (BioGRID) [PMID 11792840]; NUPR1 (BioGRID) [PMID 32780723]; ODF2 (BioGRID) [PMID 20309963]; OVOL2 (BioGRID) [PMID 35896951]; OXCT1 (BioGRID) [PMID 22939629]; P2RX7 (HPRD) [PMID 11707406]; PAN2 (BioGRID) [PMID 23398456]; PAN3 (BioGRID) [PMID 20309963]; PARP1 (BioGRID) [PMID 35013556]; PAXIP1 (BioGRID) [PMID 33961781]; PCMT1 (BioGRID) [PMID 22939629]; PCNA (IntAct) [PMID 26030842]; PCNX3 (BioGRID) [PMID 20309963]; PDLIM7 (IntAct/BioGRID) [PMID 26496610]; PIK3CA (IntAct) [PMID 34591642]; PLEKHA4 (BioGRID) [PMID 31091453].
SVIL interacts with PPARG (BioGRID) [PMID 11792840]; PPP1CB (IntAct/BioGRID) [PMID 26496610]; PPP1CC (IntAct/BioGRID) [PMID 26496610, 30344098]; PRKD1 (IntAct/BioGRID) [PMID 31980649]; PRNP (BioGRID) [PMID 36543142]; PTP4A3 (BioGRID) [PMID 33961781]; RAD18 (BioGRID) [PMID 27377895]; RAF1 (BioGRID) [PMID 36244648]; RDX (BioGRID) [PMID 34079125]; RNF144A (BioGRID) [PMID 29212245]; RNF43 (BioGRID) [PMID 34702444]; RPL6 (IntAct/BioGRID) [PMID 30021884]; SCAF4 (BioGRID) [PMID 22939629]; SEPTIN9 (BioGRID) [PMID 22939629]; SFN (IntAct/BioGRID) [PMID 36931259]; SH3BGRL (IntAct/BioGRID) [PMID 31980649, 33961781]; SH3PXD2A (BioGRID) [PMID 20309963]; SLITRK2 (BioGRID) [PMID 33961781]; SNCA (BioGRID) [PMID 36634849]; SPAST (BioGRID) [PMID 35271311]; SPHK1 (IntAct) [PMID 25216046]; SPTAN1 (BioGRID) [PMID 12202484]; SPTBN1 (BioGRID) [PMID 12202484]; SSH1 (IntAct/BioGRID) [PMID 27880917]; STARD9 (BioGRID) [PMID 20309963].
SVIL interacts with STK38L (IntAct) [PMID 30108113]; STOM (BioGRID) [PMID 12202484]; SYNPO (IntAct/BioGRID) [PMID 26496610]; TBC1D32 (BioGRID) [PMID 32060556]; TBCK (IntAct/BioGRID) [PMID 32707033]; TBX3 (BioGRID) [PMID 27684187]; TES (BioGRID) [PMID 28378594]; TEX56P (BioGRID) [PMID 33961781]; TGFB1I1 (HPRD) [PMID 11792840]; TGOLN2 (BioGRID) [PMID 35696571]; TJP2 (BioGRID) [PMID 34079125]; TMOD1 (BioGRID) [PMID 34079125]; TMOD3 (IntAct/BioGRID) [PMID 28514442, 33961781]; TNF (BioGRID) [PMID 27545878]; TNFAIP1 (BioGRID) [PMID 20309963]; TOP3B (BioGRID) [PMID 34709727]; TPX2 (BioGRID) [PMID 33961781]; TRIM37 (BioGRID) [PMID 32908313]; TRIP6 (BioGRID) [PMID 16880273]; UBE2V2 (BioGRID) [PMID 33961781]; USP14 (BioGRID) [PMID 30425250]; USP7 (BioGRID) [PMID 23382381]; UXT (BioGRID) [PMID 20309963]; VASP (BioGRID) [PMID 34079125]; VCL (BioGRID) [PMID 22939629].
SVIL interacts with VIM (BioGRID) [PMID 12202484]; VIRMA (BioGRID) [PMID 29507755]; WDR47 (BioGRID) [PMID 33961781]; WDR77 (BioGRID) [PMID 28977470]; YWHAB (IntAct/BioGRID) [PMID 36931259]; YWHAE (IntAct/BioGRID) [PMID 36931259]; YWHAG (IntAct/BioGRID/HPRD) [PMID 15324660, 36931259]; YWHAH (IntAct/BioGRID) [PMID 36931259]; YWHAQ (IntAct/BioGRID) [PMID 36931259]; YWHAZ (IntAct/BioGRID) [PMID 36931259]; ZBTB18 (IntAct) [PMID 35800763]; ZDHHC5 (IntAct) [PMID 31402609]; ZNF16 (IntAct) [PMID 21874239]; ZNF585A (BioGRID) [PMID 26496610]; ZYX (BioGRID) [PMID 34079125].
SVIL is in a complex with ACTB (CORUM) [PMID 11707406]; ACTN4 (CORUM) [PMID 11707406]; HSP90AB1 (CORUM) [PMID 11707406]; HSPA1A (CORUM) [PMID 11707406]; HSPA8 (CORUM) [PMID 11707406]; ITGB2 (CORUM) [PMID 11707406]; LAMA3 (CORUM) [PMID 11707406]; MPP3 (CORUM) [PMID 11707406]; P2RX7 (CORUM) [PMID 11707406]; PI4KA (CORUM) [PMID 11707406]; PTPRB (CORUM) [PMID 11707406].